microRNA set: mir-1231
Organism: Homo sapiens
Source: miEAA, miRBase Family precursor

microRNAs (1):
hsa-mir-1231
